Organism: Drosophila melanogaster
Source: FlyEnrichr library GO Biological Process GeneRIF
Set type: genes linked to the term through PubMed papers that mention both

Genes (9):
- hh (hedgehog)
- chinmo (Chronologically inappropriate morphogenesis)
- Gclc (Glutamate-cysteine ligase catalytic subunit)
- mir-125 (mir-125 stem loop)
- N (Notch)
- EcR (Ecdysone receptor)
- Drp1 (Dynamin related protein 1)
- peb (pebbled)
- Eip74EF (Ecdysone-induced protein 74EF)

Gene list: steroid biosynthetic process (GO:0006694)
